# GABPA (part 1 of 4)

Organism: Homo sapiens
Source: Harmonizome dataset ENCODE Transcription Factor Targets
Set type: transcription factor
Association: target gene-transcription factor associations by binding of transcription factor near transcription start site of gene
Measurement: transcription factor DNA-binding by ChIP-seq

GA binding protein transcription factor, alpha subunit 60kDa. This gene encodes one of three GA-binding protein transcription factor subunits which functions as a DNA-binding subunit. Since this subunit shares identity with a subunit encoding the nuclear respiratory factor 2 gene, it is likely involved in activation of cytochrome oxidase expression and nuclear control of mitochondrial function. This subunit also shares identity with a subunit constituting the transcription factor E4TF1, responsible for expression of the adenovirus E4 gene. Because of its chromosomal localization and ability to form heterodimers with other polypeptides, this gene may play a role in the Down Syndrome phenotype. Two transcript variants encoding the same protein have been found for this gene. [provided by RefSeq, Oct 2010] (NCBI Entrez Gene Database, 2551)

Genes (10896):
SAP30BP, COPB2, MIR3134, DPH6, SNHG12, GJB2, KCNA7, NDC1, NUAK2, SENP6, KIF9, CCT7, NLRP6, LNP1, MAL2, EDC4, PPP2R2A, LINC00229, SNAPIN, HEPH, DPY19L2P3, MIR4429, HIP1R, ESR2, AASDHPPT,
PNPLA2, CWC25, H2AB3, PNMA2, HIP1, HDDC3, MED18, HSPB7, CISD2, KIAA1217, BORCS8-MEF2B, MED6, MRPL45, MTFR2, DNMBP, TAOK3, LOC389247, MIR1914, SHPRH, RGS6, LY6E-DT, MRPL32, SPATA20, ST6GAL2, LOC145783,
PMS2, SCRIB, MRPL27, INO80B-WBP1, CDH22, SLC25A15, PRCD, CWF19L1, CYP46A1, SPRING1, MIR3197, PCCA, STAG3L4, CDCA7, MIR1292, MTCH1, PA2G4P4, TAF3, CKB, LINC00526, CXorf58, LOC100132111, FBXO9, ADARB2, ATAD3A,
TATDN3, COL6A2, LINC00475, MPP2, ECD, MGAT5B, ALDH7A1, AFAP1L2, ABI2, SDHAF3, STIM2, NRG2, KTN1, DMAP1, RABIF, RNF4, MAN1A2, SAMD10, RBFOX2, KCTD21, LOC100128398, ERICH6, CFAP77, BTRC, SECISBP2L,
ALG6, C5orf34, NFU1, MMACHC, PPIL6, CCDC88C, CBX1, MAU2, PBX3, DCTN4, NRDE2, PLEKHA5, FBXO25, CCDC83, BRMS1, PKDCC, MRPS2, NPHP4, QSER1, SNRNP35, LOC148709, CHPF2, EMP3, ANKLE2, DLST,
MICAL1, MIPEP, SLC31A1, AMZ2, CLDND1, ABCB6, ISOC2, RRP9, PEX14, MMADHC, LOC653653, METTL15, BSN-DT, COA3, KIFC1, NKAP, ERVFRD-1, MIR3649, ANKRD31, PODXL, KIF14, RASAL2, PPP2R5E, RALGPS1, LTO1,
SLC66A1LP, SIPA1L3, CHD1L, AJAP1, CDH1, RNPS1, SARAF, SLC45A4, STAM2, SRSF3, KLRC3, KREMEN2, EEF1E1, GGCX, SLC35B4, MEIS2, SLX4IP, NXPH1, HSPA14, NBL1, RNF217, LYST, OSBP, DIS3L, ERH,
RCOR3, KANK3, COQ8A, TMEM121B, KIF2A, CSTF2, KCNJ5, AHCYL1, RPL26L1, SNX1, STK11IP, CCT8, SLC67A1, TSLIG3B, RADIL, GLCCI1, FAF2, LINC02870, RP9, PDP2, PEMT, SNHG5, ATP6AP2, NFATC2, PAGR1,
MFSD11, SNORA17A, KIN, FAM222B, NRBP2, KDM3A, PIERCE1, SRSF10, SNORA13, MPV17L2, RGS10, SGO1, PAPOLA, FBXO27, CGN, HOXB8, DPYSL4, PRKAB2, ANKRD20A4P, LOC284837, RPSA, ST7L, LOC100288069, MED23, ERBB3,
FARS2, FGF22, SEPTIN5, AASDH, NFKBIB, MFGE8, CCNF, EEF2, NFE2L3, APPBP2, PFKFB2, KLHL18, DECR1, PRELID2, RAB3GAP1, DCTPP1, CCDC116, CREB1, SNORA14B, NIBAN2, NSF, LAMTOR1, EMC1, C17orf100, DBNL,
RGPD6, GPR150, CLN3, DNLZ, ACAN, IRF2, HNRNPH1, KHSRP, SF3B2, MRPL47, NOXO1, SCN4B, EIF2AK3, PEX2, NEK11, LOC100129361, APOBEC3B, MKS1, LOC100129138, ARSB, FAM138D, BLOC1S5, C1QL1, KDM2B, FBXO3,
OGFOD2, LRP2, CIMAP1D, FLOT2, EIF4E2, MIR4733, FKBPL, PTGS2, RAD50, PPIL4, FBXO10, FKBP15, FFAR2, SLIRP, NEUROG3, IFIT3, ETHE1, CHRNA5, GASK1A, FIP1L1, PPIL3, RNASEH2A, NNT, RACGAP1, PIK3IP1,
CACNA1D, RPS27L, LDB1, CBX3, NAA60, LZTS2, HNRNPDL, CELSR1, PLEKHD1, SKP2, PUSL1, TAB2, AGFG2, SIRAL1, PRKAA1, KCNT1, LOC645513, ENKD1, SPINDOC, PPP2CA, SURF4, H2BC15, GPS1, HSPE1-MOB4, C6orf52,
EMX1, NLRP2, SKIL, RSBN1, PDIA4, PLAU, CENPB, GRM4, NDUFA6, PRPF4, AMOT, ATG9A, METTL21A, GMFB, BIVM, DUS4L, NTMT1, LOC727710, MCAM, GTF2IP1, HMG20A, PRH1-PRR4, CCL4L2, SEC16A, CLYBL,
GUSBP4, RAB17, PPIAL4D, DHX8, CATSPERG, RPL32, SLC6A19, DDIT3, ARFGAP1, DLG4, ICA1, KBTBD2, RAD54L, PFKFB3, PTPN1, FAM138A, ARHGAP11B, KLF12, NKX6-3, PRDX2, SLC10A3, CASC3, ATPSCKMT, DDX23, PIK3R2,
RMND5B, AP3B2, EYA1, LOC646903, ANGPTL5, LMBR1, COMT, SNORA71D, BBC3, CASP8, FKBP1A, GPHN, FAM3B, ANKIB1, MAGEH1, PLEKHG4, SCARB2, NKX2-8, ANKRD2, CUL3, IFI30, KATNAL1, PAICS, DLEU2, MYO5C,
CHCHD5, PKNOX1, NUDT2, MOAP1, GPD2, PLEKHM1P1, CDC25A, IGFLR1, SCMH1, MLLT11, IK, SPIN2B, SECISBP2, PPIAL4A, ETAA1, ABHD5, STARD4, DGKZ, PES1, EIF3K, MRGPRG-AS1, MESD, ARID2, POU3F3, RP2,
AQP10, PAXIP1, MKX, GPR107, ADAMTSL2, B4GALT7, HES5, CMTM4, PTPRCAP, EXTL3, SNORD124, SNRNP25, MAEA, SLC51A, SETDB2, C5orf63, MRE11, PPP1R37, FPGT-TNNI3K, SH3GL2, MLPH, CACNA1C, PRRT4, SEMA3G, NUP107,
EIF3I, RFC1, NPIPB3, HOXD1, GAREM1, KIF26A, RASSF1, AARS2, SLX4, SDHAF4, SEC24B, MIXL1, NMS, RINT1, RGL1, FAM86DP, GAB4, SEPTIN9, NUP160, SNX8, PHAF1, FBXL12, CFL1P1, H3C4, DCLRE1A,
CIC, ALDH16A1, HOOK2, MB21D2, MIR182, SEC14L4, CD2BP2, ROCK2, OSBPL10, LOC285847, DYSF, RTN3, ODF2, AK5, DCP1A, MIR3610, MAPT, PAFAH2, FUS, RAMP1, SOAT1, KCNK15, EIF4EBP3, ATP5MC2, MFAP1,
GTF2IRD1, SNX33, ALDH1L2, HOXA10-HOXA9, GTPBP8, CLDN16, PRKCZ, SNORD77, HERC4, ABCB10, MEX3B, KCNK12, SPANXC, AGPAT1, CCNG1, SPATA2, BCLAF1, HEY2, DDX39A, FNDC3B, RNF126, STYX, HOXA10, MCOLN1, CALB1,
SNORD58C, NUDT6, PPIAL4C, NECAP2, SVIL, IFT81, FGD3, ECHDC2, CCDC88B, RFFL, ITPKC, SHKBP1, ISCU, ABHD18, CLINT1, EFNA2, AMIGO1, LYRM7, OCEL1, CST3, PDK1, ESS2, PPM1B, CEBPD, JAZF1,
GFI1B, BICC1, PPFIBP1, SRARP, HSP90AB1, ADAMTSL4, AFG3L2, SAMD5, MIR4785, ASH2L, MCTS1, G2E3, RNF13, FBXO33, SMN2, PDGFB, SLC39A1, ANKS6, MIR4453HG, OGDH, RPPH1, DDX19A, PLS1, POMGNT1, DLX1,
NPBWR1, NSG2, LINC00273, MIR371A, CDK8, ROM1, RBL2, KIF5C, ADAT2, OBSL1, MIR3155A, NLE1, CLTA, MRTO4, IGF2-AS, CENPE, DNAJC14, SRD5A3, APOBR, KLHL17, INTS15, SCRN3, CEP44, ADGRF3, SIGLEC17P,
CHRNA7, CD160, CFD, FKBP3, PSTPIP1, ELAVL1, EAF2, GRP, IER5L, PUS7L, NAGS, CD55, FBXO36, FBLL1, MID1, EFCAB11, ESYT2, PRKAG2, ERAL1, NDST2, FBXL14, RIPK4, MAML1, PRR35, RTRAF,
GSPT1, ALS2, STT3B, PRMT2, LRFN2, CAMTA1, SGPP1, SCAMP4, SLC25A35, ARMH3, LTBP4, GTPBP6, ELOF1, CNPY1, RSU1, FNBP4, LOC100128176, SLC30A9, CORO7-PAM16, DDHD2, IGBP1, CTNNB1, AAR2, GATB, SNRPB,
SIL1, CXXC1P1, ANKLE1, LAMA5, CHMP7, RBM3, RAB37, SFXN1, FMR1, LOC100131564, SAR1A, SLC1A5, GK5, FAM47E, BCRP2, LMBRD1, CSGALNACT2, FAM201A, ENTPD4, CLTB, PRR12, L3MBTL2, MCU, MAP10, PLAAT5,
OLIG1, GORASP2, PNPLA7, PSMD11, GAD2, PRR20B, SLX1A-SULT1A3, MIR200C, NEIL1, AKAP7, RNU12, MOV10, ALX4, PLAGL2, LGALS9B, MTRNR2L2, HGH1, MAP4K5, FOSB, PAPSS1, KLHL24, SF3A3, NUDCD2, SUPV3L1, MRPS25,
EXPH5, H2AC25, GPRASP1, NIPAL3, NR2C1, BCS1L, SPMIP3, CREB3L3, NCR3LG1, CXXC1, RPL7, SNAR-H, MRPL13, EBF3, MFAP3, DERL1, PTH2, RGS9BP, MEGF9, AP2A2, HERC2P3, DIS3L2, FHOD1, ANKRD13B, PRSS23,
DESI1, ALKAL1, GEN1, MTF2, DET1, LARGE2, GPX4, DVL2, NEURL4, DAPK3, LCMT2, HECW2, RFX2, COMMD6, GGA3, RPS6, SIX3, MMP28, RNASEK-C17orf49, LOC100507564, SAMD4A, GAREM2, PPP6R3, PLAUR, PI4K2A,
PLAAT3, SIVA1, CASZ1, VPS26C, BANF1, PPHLN1, SLC25A5, CFLAR, CYB5D1, AVPR1B, PLS3, MAGOH, RPS16, ADGRB3, ATP2B4, TAF8, CELF1, RTEL1, C1QTNF1, FER, RARA, PER2, HMBOX1, PIP5K1A, VCF1,
MARCHF8, AMIGO3, RAB29, SLCO3A1, EXOSC9, CPT2, NINJ1, CKLF-CMTM1, SQSTM1, LONP1, PAOX, SNORD48, KPNB1, OLFM1, PIGT, SF3B1, CGGBP1, GRINA, FBXO32, RUMY4, PYGO2, GCDH, ARL6IP4, ISYNA1, SNHG15,
FIZ1, CELF4, DRD4, PTPN3, PCED1B, FOXL1, NFKBIA, DPP9, COA6, RBM8A, HAGHL, A4GALT, ENTPD2, BRPF1, ONECUT3, NBPF1, H2BC18, AHCYL2, AQP7P1, NFATC4, APEX2, BECN1, DKKL1, MFAP3L, MCM7,
GUSBP11, GCN1, ACAP3, MATCAP1, ZSWIM9, PRORSD1P, MARK1, S100A2, PPP1R13L, HSCB, GALM, CYRIB, DCAF6, MAP1LC3B, ERO1B, RBM14-RBM4, LOC100505622, ALKBH7, MIR1258, SRP19, NIF3L1, ARPC1B, GTPBP10, PSMD6, KHNYN,
NABP1, SLC7A5, PDE3B, RRP1, BAIAP3, CNST, PHOX2A, ARG2, PXMP4, SCAF4, NGRN, COMMD3-BMI1, PREX1, DDX47, CARMIL1, NMNAT1, NUDT16L1, ALDH5A1, SVOP, EML6, ARRDC1-AS1, GALNT14, RRN3, POLD1, ASB1,
CSRP1, MTA1, LOC401010, PIK3CD, ACAT2, AHRR, H1-3, RBMX2, ANP32B, PXMP2, PSMD4, PHOSPHO2, LIMD1, HDHD3, WASHC4, DHX57, FABP5P3, CFAP53, DPYSL5, BZW1, SLC22A5, LRBA, METTL26, PPFIA1, RB1CC1,
CDX2, DDX27, SRSF7, PSMC4, FAH, RPP38-DT, EXOC3L2, KIAA1328, LINC00265, IGF2BP3, PA2G4, NT5DC1, FOSL2, ALOX15B, MFF, IRF2BPL, GIPC3, PRDM4, RYK, RNF169, MIR3179-3, ASB8, FANCF, MEIOC, LOC256880,
ANKZF1, FGGY, SYS1, PPP1R3F, PCID2, EXOSC8, SNAR-C3, GLYCTK, MIR3621, SMOX, EBF1, MEF2A, LIN54, JARID2, LOC643770, CAPN2, HMGCL, MFSD8, ATP13A3, SMAP1, PAM16, ACE, PPP1R3G, PNPO, GYG1,
CALCOCO1, SNORD46, ADORA2A-AS1, LOC554206, CRCP, INPP5F, LY96, FANCD2, KLHL8, GSS, CHLSN, SPNS2, ARHGAP1, ESF1, MCM3AP-AS1, ST20-AS1, GRPEL1, KIF26B, PTPN9, MIR1973, MIR4781, ANKRD20A5P, IQCC, CD164L2, EIF4A3,
DNASE1, PFKL, MROH8, GTF2E1, HOXB7, SNRNP40, CLIP2, CD2AP, PRSS41, CORT, NR3C2, DTX4, KIF7, PITRM1, MAGI2-AS3, PKP2, SNORD36B, FOXO1, CA1, PGM1, FAM76A, MTHFR, RNF20, NOD1, GOLPH3L,
STX8, SLC25A28, PLCG2, H2BC8, MYH10, RAB22A, FERRY3, PSEN2, SLC61A1, REEP6, BCL11A, COPS9, KLHL9, SH3BGR, KIAA0753, SHANK3, CCT5, PSMA4, NCBP3, PDLIM1, BMPR1B, MIR4697, OS9, PTCD3, NTNG2,
ATXN2, F2, C1orf50, STX16-NPEPL1, KCNQ1DN, DENND2C, SEC22B, PMPCB, DRAM2, CDK10, PSMB2, FIMP1, HUS1B, NR6A1, GLUL, PARD6A, MTERF4, APPL1, SLC9A2, SRC, JDP2, GLYR1, MIR583, CISH, SETD1B,
RBM4, MACROD1, MIR484, MGP, BRWD1-AS1, KEAP1, NKX2-2, SLC25A33, NDOR1, MICOS13, IREB2, LRRN4CL, KIF16B, CD44, GOLGA8IP, MIR132, APH1A, SGTA, FLJ45513, ASAP1, PLEC, DHX37, POP7, SLC25A16, GABARAPL1,
ARF4, MIR130A, GORASP1, COMMD3, MIMS1, ACER3, TIMM29, FAM53C, SYNGR4, DGCR8, PLEKHM3, PPP1CB, HSF2BP, ECH1, SLC2A12, CACNA1B, PSAP, PHF13, MPZL1, CD248, RP1L1, CRMA, NTAN1, CCDC82, RIPK2,
FAM86HP, KCP, MRPL23-AS1, C1orf52, BTBD19, IFITM2, DENND6A, SOCS1, TAF1C, RAB21, CITED4, CMKLR1, CPSF2, OXTR, FBXL15, NNMT, ERVK13-1, CLDN7, RERE, RNF130, CDNF, CD302, CORO2B, CDC42SE2, HPCAL1,
MIR137, SEMA3C, FDXACB1, NUP54, OPA1, ADCY1, LCN10, FAM78A, RAB40C, ZNG1B, RESP18, DYNLRB1, METTL17, CACNG4, ORMDL2, SAMSN1, NOB1, SDHAP2, INSYN1, GANC, REXO4, PPAN, DAP, MED28, NOXA1,
EPS8L1, CCDC34, LOC643339, SLC38A8, GPR108, BCAS2, NPHP3-AS1, SPTLC1, MLF2, FKBP5, SMAD7, SEPTIN7P2, RAB5A, CMPK2, LYAR, RINL, IFIT2, DCPS, FAF1, PRR20E, MORF4L2, BSCL2, MAPRE3, C21orf58, PRDM16,
LGALS1, DGUOK, KRTCAP2, C2CD4A, SIX5, MAGEA12, CRYAB, POLR3GL, CCNA2, GUF1, SLC25A20, RHPN2, DHX34, CNTN4, DHRS7B, DNAJC10, SH3YL1, DPP8, LSM1, STOML1, RPS27A, EPHA8, BICDL3P, STXBP3, GPATCH8,
MANF, PLEKHB2, BTBD1, LURAP1L, MRPS21, NADK, MIGA2, GABPB1-IT1, SLC30A3, LOC285074, PCOLCE, MEMO1, SMAGP, GEMIN7, ADCY8, MLLT6, OTUD5, HOXB2, JAK1, CALM3, SREBF2, GSN, MIR3121, NEK3, PARP6,
SPOUT1, NPC1, EPN2, NHLRC4, MIR152, POLE, IRS1, PIAS4, ST3GAL2, NPTX1, ALYREF, FGF7P3, SAMD15, MTG1, TATDN1, DENND1C, MTX2, ANO6, CHCHD3, ACTL6B, INPP4A, FRK, SSBP2, CAPN7, PLVAP,
IL12A, LOC100505715, MPZL3, PRKAR1B, ST6GALNAC6, SMIM14, ATP6V0B, DLK2, MEA1, ARHGEF10L, PCDHB3, GNPDA1, ERCC5, ALDH1L1, AP3M1, KNTC1, PDCD1, CCDC13, MSL3B, GOLGA6L5P, AUNIP, RAD54L2, ERCC8, MECP2, HIBCH,
PPCS, SMG1, MKLN1, LOC146513, C3orf38, GNG3, ABAT, RABL6, RABGEF1, CEP95, SLMAP, PRLR, POU3F1, CYB5R5, FEM1B, NBPF9, LDAH, HOMEZ, GEMIN5, ATP6V1C1, BCL2L1, MYL12A, CYREN, MIR3912, CRAMP1,
FAM156A, FGF8, FAM25A, C1orf35, SSTR5, DUSP10, RXRB, NCKAP1L, FAM110A, CCL2, KATNB1, FOXN2, MCRIP1, OTOAP1, WHRN, BRAF, DENND10P1, NOP14, ATF5, SETD2, HSD17B7P2, RASA3, GDF7, SLC6A2, DOK3,
BPTF, DCAKD, IGF2R, PRRG2, ESD, SOX18, ADRA2C, HOXD9, DNAJC1, PRKCH, APBA3, ARHGAP21, HLF, RIMKLA, PSMA3, PCED1A, PPP3CB, GTF2A1, CRIP1, NFIA, FNIP1, KCTD2, FOSL1, NTSR2, GUSBP9,
MT1X, RHOG, IAH1, DCP1B, RBMXL1, SOX10, CDC42SE1, KLHDC7B, CTSB, H2BC12, TCIM, PTPRA, SUCNR1, TAF5L, RETREG2, RANGAP1, DIDO1, GTF2H5, ARL11, LYNX1, POLH, RBM34, RBMX, LRP8, EHMT1,
LPAR2, SHLD2, IPO11, VPS35L, CSF3, GTF2H2, RASGRP2, DNAH3, SYNJ2BP, S100A6, GPR88, LINC02908, SEC23B, SLC24A4, SPTLC2, BLMH, H4C12, SLC25A48, SOCS3, NPHP3, RBMS3, LOXL1, KHK, NPPA-AS1, FXN,
MLC1, KANSL1, RBM4B, STK4, MIR1250, MBLAC2, IGSF9, GDPD3, LRCH4, MEIS3, LRRC37A3, NOC2L, IMP3, FN3K, SCN1B, NOP56, SMC2, KRR1, SPPL3, MIR4726, NIFK, SLC29A4, ALPK1, SHQ1, PIGH,
LOC728730, RASSF7, C5orf15, KIF11, SELENOM, IFT74, ADO, PDZK1, ERGIC2, BBX, RBM48, OLA1, KCNB1, MED7, PANX1, SMIM45, RMC1, PPP1R9A, PXDN, GFI1, RBM38, SORCS2, BCAT2, EGFEM1P, FLI1,
CYBC1, PMEL, FSCN2, DR1, CCP110, MLEC, C15orf61, ELMO2, HTRA4, GPR35, MIR1225, DYRK3, CYP3A5, RBM44, COX7C, FBXO15, KLHL21, PHYH, N4BP2L2, LRRC38, NMI, ALG8, TAF1L, ROR1, CACNG7,
FCAMR, RIBC1, CDK12, FLJ42351, PRSS30P, DICER1, NEK1, BEND6, MIR520D, SETDB1, PHF10, PMPCA, GCHFR, ASAH1, MCMBP, SULF2, SLC25A38, EBP, KCNK4, LOC439994, DUSP8, COQ4, PANK1, APH1B, ACCS,
SON, KLHL6, ITPR1, CCDC191, EPAS1, DDX31, CENPF, S100A10, LRP3, GGN, METTL24, GP6, NINL, CLGN, SNORA52, PRXL2C, MCL1, MST1P2, CDADC1, PTGDR, NGB, PRC1, SF3B5, SENP7, H2AC6,
CLPP, PFDN6, COX16, PRECSIT, PLOD3, DEF6, PUM3, RGS11, FAM120AOS, MIR4683, TAX1BP3, STRBP, ZNF875, PARP12, SORL1, LPP-AS2, MRPL41, CBFA2T3, NKX2-1, PDXP, RPS15, CEMIP, MED24, MRPL58, SHC2,
PRDX5, CYP4F24P, CARMIL2, C19orf44, F11R, SERPINA1, DNAJC5, GPR157, GATAD2A, ENY2, DHX29, DNAI7, AHDC1, KIF21A, MAPK1IP1L, CREB3L4, ARF6, COBL, CAST, ATP5F1A, ING2, STYXL1, BBLN, KBTBD7, DCAF7,
MIR4442, FOXD3, BAALC-AS2, SLC2A8, CRTC3, NOP58, BTG3, DCTN1, PASK, EPHA5, PAG1, ERCC6L2, ATP6V0E2, DLAT, ALKAL2, CPLANE2, CNNM3, HS3ST3B1, STAMBP, IFNGR2, CHCHD7, EMX2OS, GPR37L1, MVB12B, CTHRC1,
FBXO7, PARD3, SLFN13, OSBPL7, SERGEF, PDE8A, LRRN4, APOC4-APOC2, KLHL42, FASTKD5, SNORD114-26, MAP3K10, PPARD, FH, CDHR2, MARVELD3, PCMT1, IGSF22, MAGEB10, CDC42EP1, KPNA6, FHAD1, RIPPLY3, STX19, CCN1,
FBXO11, SNORD18A, APOC4, ADSS1, MFAP2, SPEF2, RTN2, FLNB, NOTCH2NLA, CD3G, PRR18, RXRA, MTIF2, INO80E, VIRMA, POLR3B, PALS1, CBFB, RAD51AP1, MIR4449, MIR195, BMF, RPS20, HMGN1, MIR3191,
CHCHD1, MTCP1, PTP4A1, DOK1, SMC1A, ANKRD50, PDSS1, ATIC, G6PC3, FAM20C, HEBP2, ADAMTS5, LINC01194, KISS1R, MIR4520-2, GCH1, PCDHAC1, PIDD1, GRHPR, MARCHF3, GALT, STK36, ISLR2, STC1, SIGMAR1,
DNAAF19, RCE1, ANXA11, LINC02872, CARD8-AS1, CDK5RAP1, RFPL2, RFC5, C1RL, MAFF, DLG1, CASP8AP2, FANCA, DUX4L2, POLD2, GSK3A, SNRK, SLCO4A1, PURG, C9orf72, KATNA1, MTG2, INTS5, CERS5, PABIR2,
MYLIP, LAT2, LIPN, CDK5RAP3, DCTD, ACHE, SIN3A, C10orf95, RNF6, SLC36A1, H4C14, PI15, PIAS2, ELMO1, MPLKIP, DHCR24, CNPY4, BLNK, ST8SIA5, FARP1, NUBP1, PTMA, RAB42, FBXL6, RALA,
SNAI3, AP1M1, MGC72080, MIR718, FKRP, SLC20A2, PCDHB9, RBM39, DNAJC25, C1orf122, DDX42, RNASET2, BPIFB2, SNORD73B, CA6, PLA2G4C, ANKRD10, SACK1H, RBM19, BANP, BABAM1, NOL8, ABTB1, CHRNA3, PASD1,
VXN, SOX9, MIR1281, SLC34A3, GET3, NRAS, ABHD11, CCNJL, STX10, RPS6KA3, MELK, CCDC93, MBD4, LIMS1, RNU4ATAC, INPP5B, MACROH2A1, MFSD2B, MIR4482, GSTZ1, ALDH3A2, SYAP1, AMN, PPL, FAM53B,
ERGIC3, RECQL, MOV10L1, PAIP2, MIR3913-1, OPLAH, SPICE1, MARCHF4, LENG9, SNORD43, DNAI1, SIM2, SNORA67, SNORD32A, ENC1, HMX3, BRCA2, CCDC8, HACD2, BSDC1, RHBG, HECTD3, FAM241B, CKM, MIR330,
RBIS, PUS7, NAPRT, KCTD10, SAP25, GNAS-AS1, RHOU, LRRC56, DMPK, SLU7, ZNRD2, FA2H, MRPL48, FRAS1, MAPK15, IL10RA, CXCL5, PGAP2, BACE2, CASP9, LY6S-AS1, NDEL1, B3GNT3, NDUFA1, CTU2,
NPAS1, PUS3, CDC42BPB, ACAD11, GOLGA8B, LNX1, MEAF6, POM121, BAZ1A, GPAT4, FEZ2, PHLPP1, NKAPL, ERI2, PPIEL, HID1, HMGCR, NTPCR, PPARA, LOC729966, MIR4515, MICALL2, MOGS, BICDL1, LOC100270804,
RSPH14, PDS5B, PARP16, C2CD4C, CCDC40, C11orf68, FOXE3, FBLIM1, SPRED1, CUX2, HOMER3, CCDC7, GOT2, GRHL2, MRPS11, SS18, CFAP57, DDX3X, ESRRA, NT5C3A, RPL14, STMN1, DOCK9, GATA4, MROH1,
COL1A1, GLRX2, CTBP1, MANSC1, PYCR3, ETV1, PPIP5K1, LHX4, PPID, ARL5A, TAF13, ATRN, LSG1, CLIP1, BAK1, SMPDL3A, LTK, SRRM1, ISG20L2, PPP4R1L, PLXNC1, MIR203B, ARL5C, B4GALNT1, WHR1,
LMBRD2, DMRT2, IQCK, CNIH1, NMB, LRRC59, C15orf40, ANGPTL4, AGMAT, IARS1, SEC16B, MAPK11, HSD17B11, SLC35F2, DEK, KIF3B, SDF2, ANK1, GNB2, LOC339874, PPIC, CEBPA, SLC35G6, EIF2S2, NECAB3,
RGS19, ARAP1, EPB41L4B, SCLY, NOMO3, N4BP3, DNTTIP1, HIKESHI, IL11RA, NRBF2, AZIN2, EID2B, SLC35E1, CCDC43, ING4, WASHC3, AP1AR, CAPNS1, CHCHD2, CISD3, LOC100133091, ADRA1D, PSMF1, GALNT9, BRAP,
RAB4B, COX6C, RMI1, MOGAT1, NFATC1, CYBRD1, SLC25A29, MTHFD2, CCDC171, SNORD15A, ABCC3, RABEP1, POFUT4, H4C3, KLF16, CITED2, RGS5, PHF5A, FBXO4, ADCY9, CPLX2, SHISA6, MIR4754, AJM1, KLC1,
CHCHD6, BIN3, DMRTC2, HRAS, MN1, HSBP1, CPNE9, ANKRD20A2P, SLC34A1, EPSTI1, MXD4, ATP11C, SDK2, FUT8, SC5D, ANKRD6, C19orf47, CLDN23, HAUS6, MVB12A, SOD2, MCM6, ADK, LSM10, NKAIN3,
ARIH2OS, PDE12, LRATD1, SIX2, HTT, GNAT1, STK40, MIR3188, JAK3, CDC16, CTSH, NMT2, ALG13, CCND3, NME3, FAM219A, INTS7, SDF4, PFN4, CDA, LYPLA1, SH3RF2, PIGU, RRS1, AQP5,
DCHS1, MBP, H2BC9, SNORD36A, SSBP4, PEX11A, SNORD59A, RAP1GAP, SURF1, LRRC14, CSNK1G2, DDX18, LINC00485, RIPPLY2, KDM6B, SNORD114-29, FASTKD1, KCTD14, MON1B, ACOT13, B3GAT3, PDCD10, NUP155, CTNS, SPATA17,
STEEP1, CHDH, FOXA3, BSN, ARHGAP5, ADCK2, FAM193B, LINC00029, CLU, PLPPR1, CYB5R4, GAS2, ARID1A, SREK1IP1, CCM2, CA12, RASSF4, PRELID1, CDK19, CCSAP, BRSK2, NPM1, KCNQ4, ATPAF1, STK10,
GZMM, LINC00174, HOXA11, REDIC1, INAFM1, SNHG32, MIDN, KCNK9, METTL2B, SRP54, INTS13, FAM204A, HSD3B7, PIF1, M6PR, MFSD12, POPDC3, SCYL2, BBS12, MAP4K4, PACRGL, LCMT1, CARD9, ASPHD1, RCL1,
MTRNR2L6, SNX18, PKNOX2, PRR14, NCOA6, FSCN1, LOC100506083, LACTB2, TBC1D12, SPATC1L, MARF1, GALNT18, HAPSTR1, GADD45B, NDUFC1, SLC35A3, LATS2, POMT2, AFG2A, MRPL4, KDELR2, SDSL, DNAJB9, CAMK2N1, SSTR1,
ODC1, RNF220, KLHDC4, OR1D4, C1orf216, LIN52, IPO4, SMC6, C11orf71, ATP2A3, SPATA32, ENOX2, ADI1, PSMB3, APEX1, PRAME, PTPDC1, ATL1, MIR124-3, FAM86FP, CEP20, DBR1, NUDT21, PCDHAC2, MLH1,
IGFBPL1, MIR941-1, SOD1, RPL38, PPP3CA-DT, SEPSECS, CEBPB, NFX1, KPNA4, MIR1253, BCL6, ATP1A1, MAGEB2, MBD2, MIR4456, SHROOM1, SELENOV, TAL1, DAZAP2, EMC10, DPP3, MIR942, NR1D1, L3HYPDH, POMT1,
HMX1, BAG4, STK3, MAPK7, AMPH, MIR3960, EEF2KMT, GOLIM4, SNAP47, MTUS1, DGCR2, SETX, RNF215, HAAO, PSTPIP2, MIR126, SERPINB8, NDUFA13, PIP4K2A, NOSIP, SEMA3F, ALKBH3, ATP6V0C, PAPPA, H2AC11,
NETO2, SLC35F5, RNF41, SPACA9, GRIK4, LOC286059, HDHD2, PLXNB1, IFT25, KDM5C, PPIL2, MIR659, DPM1, STAT6, SORCS1, DNAJC12, SLC4A11, CDC40, GPAA1, CDKN2C, EHBP1L1, DDX59, KCNQ1OT1, ABCA2, KLHL12,
PIH1D2, ELAPOR1, SMOC2, NXPH3, POGLUT1, STAP2, C7orf25, KIF22, CBR3, SLBP, HACE1, ADGRA1, ABHD17C, KLHDC9, HNRNPLL, ALCAM, RNF5P1, ELL2, EIF3CL, SNORD50B, AXIN1, NKX2-5, OST4, IARS2, MIR26A1,
SRD5A1, FIS1, IQCH, AP2S1, LOC648691, CDIP1, LEPROTL1, SNORD2, MIR4497, SH3BGRL3, PELI1, MRPS31, SMARCA4, SLC22A15, SRM, ADPGK, NEK2, MAP1S, PPP3R1, BLOC1S4, ADGRG6, IRS2, MAN2A1, PPP6R2, HMBS,
RANBP10, MPHOSPH8, DCAF11, SUZ12P1, EGR2, TATDN2, PIP5K1B, SRSF11, ARL15, FMN2, RIC8A, ACTR2, RHEBL1, LIMD2, FUZ, EXOSC7, PSENEN, BORCS5, NUDT19, LOC100505549, EOLA2, CCDC6, RTF2, MARCHF7, SMYD4,
CBFA2T2, IRAK3, SAT2, SQLE, GALR3, HOMER1, HSPB2-C11orf52, SNORA7A, PSMC2, EP400, OSTF1, RASD1, KCNH6, MCIDAS, RPL37A, ITPR3, CLPB, MICU2, MIR4434, ATL3, MPPE1, MIR3656, FANCG, ARMCX5-GPRASP2, ARL4C,
HSP90B1, RAB8A, FOXS1, ETFDH, LOC100130700, SMIM13, PDPR, GTF3C5, PPP6C, NSUN2, DNAJC4, POLR2I, PYCR2, NUP98, RHCG, H2AC7, EIF3A, CGB7, GNPTG, SCUBE1, TAGLN2, SLC35B2, RAB20, CCDC38, TAF6L,
COG6, AREL1, GALNT2, ARHGEF25, IFFO2, STARD7, SNORD60, ATP5MG, ATP5ME, CCZ1B, CTSC, PRMT1, PKM, MDGA1, LOC100499484, GSTT1, PPP2R3B, OFD1, EIF4G1, RNF10, H2BC5, PLAC9, RPS10-NUDT3, SORBS1, GTF2H2C,
SH3BP1, CNPY3, ANKRD24, POLR1D, GPC4, MIR17HG, PYROXD1, SERBP1, PPCDC, GHR, PPP1R12A, CD163, LINC00115, CNN2, NICOL1, IDS, PROSER3, EVI5L, SEMA4C, SUDS3, AFTPH, DHX30, SPATA6, RAB24, POLR2K,
PREX2, DPAGT1, COL9A2, SCAND2P, ODF2L, TRAPPC14, BCL7B, RAD51AP2, MIR4734, MIR4469, GDAP1, CCDC32, LOC399815, NCKAP1, MIR602, PAN3, LOC100507217, SLC38A9, MGA, AADAT, LOC647323, SSR2, OSGEP, CCDC86, PANK2,
FASN, STX4, FRAT1, MIR378D2, EMP1, COPA, GPT, RGPD8, FBXO21, POLQ, KATNIP, ORC5, TBC1D15, MAF, FCHSD1, SAGE1, AP1B1, ECHDC3, MEGF8, ICAM1, APOB, PGBD1, TLNRD1, POU4F2, CASS4,
LINC00574, ADARB1, INTS9, ANKRD13C-DT, COMMD2, PPP2R1A, GRIN1, RNF207, LY6E, ANXA5, RITA1, SETD1A, RPAP3, MYNN, RPL11, SUSD3, LOC200772, EXT1, LYSMD4, NDUFB2, PAFAH1B1, RPH3A, ERMAP, AHSA2P, CSNK1G3,
ECI1, AP2B1, GJC3, BEGAIN, RRM2, EIF2AK4, ANKRD19P, FBXL19, DMRTA1, GDF6, MED30, PELO, PSPH, CTPS1, OR2V2, RNF145, BOLA2B, TSPOAP1, CEMP1, LRRC24, EPB41L4A, DDX11, GNG12, DNAJC27-AS1, CFAP74,
IL23A, TBC1D10B, RHOD, NUDT8, RPL37, NBPF11, UQCC4, MGLL, SNAPC2, SNRPA, ADPRS, FAM24B, ASPNAT, ATG10, CEP170, CLSTN1, SYP, GPR161, IFI27L2, RAB26, PDCD5, RMRP, GPR153, SMO, MGME1,
BRD3OS, MIR933, DCAF8, HNRNPUL2-BSCL2, NFIC, OXSR1, POR, RCC2, SLC25A37, ATOX1, SGF29, RASSF10, MRPL14, RALGAPB, CLEC11A, B3GALT6, ERV3-1, PRIMPOL, PLSCR3, GLB1L, DDX25, SLC35A4, GLB1L3, SEC22C, PLTP,
MACF1, LUZP6, ARID4B, ATP5PO, CDK11B, SMARCAL1, PSMA6, IMP4, NADK2, SMARCD1, SPHK2, PEPD, RPS19BP1, CALML4, RTTN, DMRTA2, LOC100505795, FADS2, SLC11A2, SH3BP2, PLPP7, TAF5, ACIN1, DRC10, ANGEL2,
BCL2L11, FPGS, RYBP, SNF8, TAB1, SRBD1, ABHD13, METTL23, SLEAR, COPS6, MIR4466, NT5C, SMCR5, CCDC121, ASTE1, PRPSAP1, E2F4, BNIP1, RPGR, MIR181A2HG, ORC1, PGR, CHMP4B, FYCO1, PLEKHJ1,
BPNT1, LTN1, ERF, NUDT17, NCOA2, ISY1, REPIN1, FKBP1B, CHMP4A, COLGALT1, DPH1, HEY1, SNORA44, POU2F1, PIM3, CDCP1, PSMC3, RFT1, PCYT2, SAP130, SNHG3, CACNA2D4, STN1, SUMO1, COX14,
HNRNPR, MIEF1, AK4, TMEM268, FANCM, PIGM, NAT16, PUS10, CETN4P, ABCA17P, GPRIN2, PCGF1, COX10, SUSD5, NTN5, JAG2, NDUFAB1, C18ORF21, FNTA, SLC25A10, STK26, LOC283194, STRA13, SSTR3, SEPTIN7P9,
CHRNA2, CC2D1B, BDP1, ATP2A2, MIR3646, NKX3-1, SFPQ, PCYT1A, EIF4A2, EXOSC6, HSD17B12, SCN9A, ARPC4, AURKC, ACVR2B, GPR160, SEC24A, PSMB4, GALK2, RNF214, JAKMIP1, SH2D3C, IPMK, LIMK1, ATG9B,
LINC02897, PARP1, QRICH1, IMMP2L, PDZRN4, PKD1, RAB30, HEXB, ACYP2, GATA3, NEK8, MGC12916, EXT2, DNAAF4-CCPG1, MIR429, DGCR5, H2AJ, PLEKHA8, HOXB4, KRT36, PC, DUSP4, GOLGA6B, MRPS10, LOC100288974,
RNF141, PCGF2, COX7A1, RNF167, DLK1, SLC25A46, MAP2K3, ZNG1C, FOXQ1, NLK, SNORD75, MRM2, PPP1R15A, KBTBD8, LRSAM1, GLMN, SANBR, INSR, DENND6B, RBAK, CHMP3, NCLN, PYCR1, NSUN5P2, PDXDC1

Link: http://www.ncbi.nlm.nih.gov/gene/2551
